# multicellular organism reproduction (GO:0032504)

Organism: Mus musculus
Source: miEAA, GO Annotations indirect mature

microRNAs (17):
- mmu-miR-669m-5p
- mmu-miR-210-3p
- mmu-miR-466h-5p
- mmu-miR-466m-5p
- mmu-miR-17-5p
- mmu-miR-340-5p
- mmu-miR-466f
- mmu-let-7b-5p
- mmu-miR-466i-5p
- mmu-miR-466n-5p
- mmu-miR-466d-5p
- mmu-miR-466k
- mmu-miR-136-5p
- mmu-miR-3065-5p
- mmu-miR-466j
- mmu-miR-31-5p
- mmu-miR-466l-5p
